Organism: Pseudomonas aeruginosa PAO1
Source: Gene Ontology annotations
Aspect: biological process
Evidence codes: IBA biological aspect of ancestor; IDA direct assay; IEA electronic annotation; IMP mutant phenotype

Genes annotated directly (8):
- PA0670 (hypothetical protein): involved in, IEA; IBA
- PA4392 (hypothetical protein): involved in, IEA; IBA
- PA4400 (hypothetical protein): involved in, IDA PMID:12445642; IEA; IBA
- recQ (ATP-dependent DNA helicase RecQ): involved in, IEA; IBA
- ruvB (Holliday junction ATP-dependent DNA helicase RuvB): involved in, IMP PMID:10913087; IMP PMID:16105671; IEA
- recG (ATP-dependent DNA helicase RecG): involved in, IMP PMID:10913087; IMP PMID:16105671; IEA; IBA
- mutY (A/G-specific adenine glycosylase): involved in, IDA PMID:12445642; IEA
- mutM (formamidopyrimidine-DNA glycosylase): involved in, IDA PMID:12445642; IEA

Genes annotated directly: involved in, IEA (39):
- uvrC (excinuclease ABC subunit C)
- ruvA (Holliday junction ATP-dependent DNA helicase RuvA)
- PA1135 (molecular chaperone Hsp31/glyoxalase)
- uvrA (excinuclease ABC subunit A)
- recB (exodeoxyribonuclease V subunit beta)
- polA (DNA polymerase I)
- uvrB (excinuclease ABC subunit B)
- ligA
- recF
- PA3140 (hypothetical protein)
- PA4172 (nuclease)
- recN
- crc (catabolite repression control protein)
- PA4010 (3-methyladenine DNA glycosylase)
- alkA (DNA-3-methyladenine glycosidase II)
- PA2138 (multifunctional non-homologous end joining protein LigD)
- dinB (DNA polymerase IV)
- xthA (exonuclease III)
- recA (recombinase A)
- sbcB (exonuclease I)
- ung (uracil-DNA glycosylase)
- PA1193 (hypothetical protein)
- nth (endonuclease III)
- radA
- PA2150 (non-homologous end joining protein Ku)
- PA0669 (error-prone DNA polymerase)
- ssb (single-stranded DNA-binding protein)
- mfd (transcription-repair coupling factor)
- PA3596 (methylated-DNA--protein-cysteine methyltransferase)
- recO
- recR (recombination protein RecR)
- ada (O6-methylguanine-DNA methyltransferase)
- recJ (single-stranded-DNA-specific exonuclease RecJ)
- ruvC (crossover junction endodeoxyribonuclease RuvC)
- ogt (methylated-DNA--protein-cysteine methyltransferase)
- PA3306 (hypothetical protein)
- lexA (LexA repressor)
- PA3019 (ABC transporter ATP-binding protein)
- tag (DNA-3-methyladenine glycosidase I)

Genes annotated directly: involved in, IBA (12):
PA4282, PA1045, PA0671, PA3008, PA3172, PA4583, PA2803, phnX, PA5177, PA2974, PA0608, sbcD

Further genes annotated to more specific terms (24):
- dnaQ (DNA polymerase III subunit epsilon)
- mutL
- mutS
- PA0329 (hypothetical protein)
- PA0716 (hypothetical protein)
- PA0787 (hypothetical protein)
- PA1372 (hypothetical protein)
- PA1405 (helicase)
- PA1865 (Fanconi-associated nuclease)
- PA2613 (recombination factor protein RarA)
- PA2844 (hypothetical protein)
- PA4171 (protease)
- PA4336 (hypothetical protein)
- PA4634 (hypothetical protein)
- pfpI (protease PfpI)
- phr (deoxyribodipyrimidine photolyase)
- polB (DNA polymerase II)
- priA (primosome assembly protein PriA)
- recC (exodeoxyribonuclease V subunit gamma)
- recD (exodeoxyribonuclease V subunit alpha)
- rep (ATP-dependent DNA helicase Rep)
- rnhB (ribonuclease HII)
- rnt (ribonuclease T)
- uvrD (DNA-dependent helicase II)

GO term: DNA repair
The process of restoring DNA after damage. Genomes are subject to damage by chemical and physical agents in the environment (e.g. UV and ionizing radiations, chemical mutagens, fungal and bacterial toxins, etc.) and by free radicals or alkylating agents endogenously generated in metabolism. DNA is also damaged because of errors during its replication. A variety of different DNA repair pathways have been reported that include direct reversal, base excision repair, nucleotide excision repair, photoreactivation, bypass, double-strand break repair pathway, and mismatch repair pathway.
Identifier: GO:0006281
Parent terms: is a DNA metabolic process; is a DNA damage response
Child terms with annotated genes: recombinational repair (13); DNA synthesis involved in DNA repair (3); base-excision repair (9); nucleotide-excision repair (4); pyrimidine dimer repair (1); mismatch repair (5); double-strand break repair (15); DNA alkylation repair (4); interstrand cross-link repair (3); DNA replication proofreading (3); guanine deglycation (3); protein-DNA covalent cross-linking repair (1)
